Gene list: GPCR, rhodopsin-like, 7TM
Species: Caenorhabditis elegans
Database: WormEnrichr library InterPro Domains 2019
Set type: genes whose proteins contain a domain or belong to a family

Genes (28):
dop-3, srd-33, frpr-1, npr-8, srd-3, gar-1, daf-38, srab-14, npr-22, npr-29, srx-43, ntr-2, npr-9, srx-45, srd-1, dop-4, daf-37, aex-2, srv-1, gar-2, npr-18, ser-2, gar-3, npr-11, npr-15,
tyra-2, tkr-1, ntr-1
